# Acad9

Organism: Mus musculus
Source: miEAA, miRTarBase mature

microRNAs (5):
mmu-miR-216b-5p mmu-miR-3063-3p mmu-miR-1943-5p mmu-miR-1966-5p mmu-miR-5098
